Organism: Canis lupus familiaris
Source: Gene Ontology annotations
Aspect: biological process
Evidence codes: IBA biological aspect of ancestor; IEA electronic annotation

Genes annotated directly (4):
- PPP3CA (protein phosphatase 3 catalytic subunit alpha): involved in, IEA
- PPP3CC (protein phosphatase 3 catalytic subunit gamma): involved in, IEA
- PPP3CB (protein phosphatase 3 catalytic subunit beta): involved in, IEA
- A0A8I3PNY6: involved in, IBA

Further genes annotated to more specific terms (7):
- NFAT5 (nuclear factor of activated T cells 5)
- NFATC1 (nuclear factor of activated T cells 1)
- NFATC2 (nuclear factor of activated T cells 2)
- NFATC4 (nuclear factor of activated T cells 4)
- NFATC3 (nuclear factor of activated T cells 3)
- AKAP5 (A-kinase anchoring protein 5)
- NFAM1 (NFAT activating protein with ITAM motif 1)

GO term: calcineurin-mediated signaling
Any intracellular signal transduction in which the signal is passed on within the cell by activation of a transcription factor as a consequence of dephosphorylation by Ca(2+)-activated calcineurin. The process begins with calcium-dependent activation of the phosphatase calcineurin. Calcineurin is a calcium- and calmodulin-dependent serine/threonine protein phosphatase with a conserved function in eukaryotic species from yeast to humans. In yeast and fungi, calcineurin regulates stress signaling and cell cycle, and sporulation and virulence in pathogenic fungi. In metazoans, calcineurin is involved in cell commitment, organogenesis and organ development and immune function of T-lymphocytes. By a conserved mechanism, calcineurin phosphatase activates fungal Crz1 and mammalian NFATc by dephosphorylation and translocation of these transcription factors to the nucleus to regulate gene expression.
Identifier: GO:0097720
Synonyms: calcineurin-mediated signalling
Parent terms: is a calcium-mediated signaling
Child terms with annotated genes: calcineurin-NFAT signaling cascade (8)
